Cell type: Inhibitory neuron, Entorhinal cortex
Species: Homo sapiens
Database: CellMarker 2.0
Cell Ontology: CL:0008029
Papers: Molecular characterization of selectively vulnerable neurons in Alzheimer's disease. Nature neuroscience 2021 (PMID 33432193)
Tissue: Entorhinal cortex
Condition: normal

Marker genes (18):
- NPY (neuropeptide Y): experiment (PMID 33432193)
- NDNF (neuron derived neurotrophic factor): experiment (PMID 33432193)
- NOS1 (nitric oxide synthase 1): experiment (PMID 33432193)
- TIPE3 (TNF alpha induced protein 8 like 3): experiment (PMID 33432193)
- TH (tyrosine hydroxylase): experiment (PMID 33432193)
- TAC1 (tachykinin precursor 1): experiment (PMID 33432193)
- VIP (vasoactive intestinal peptide): experiment (PMID 33432193)
- PVALB (parvalbumin): experiment (PMID 33432193)
- TAC3 (tachykinin precursor 3): experiment (PMID 33432193)
- CRHBP (corticotropin releasing hormone binding protein): experiment (PMID 33432193)
- CALB2 (calbindin 2): experiment (PMID 33432193)
- GAD1 (glutamate decarboxylase 1): experiment (PMID 33432193)
- CALB1 (calbindin 1): experiment (PMID 33432193)
- PNOC (prepronociceptin): experiment (PMID 33432193)
- CCK (cholecystokinin): experiment (PMID 33432193)
- SST (somatostatin): experiment (PMID 33432193)
- RELN (reelin): experiment (PMID 33432193)
- PDYN (prodynorphin): experiment (PMID 33432193)
